Organism: Drosophila melanogaster
Source: Gene Ontology annotations
Aspect: cellular component
Evidence codes: IBA biological aspect of ancestor; IDA direct assay; IEA electronic annotation; IPI physical interaction; ISS sequence or structural similarity; NAS non-traceable author statement; TAS traceable author statement

Genes annotated directly (68):
- His2A:CG33823 (histone H2A): part of, TAS PMID:10801889; NAS PMID:2536150; IEA; ISS; 1 more
- His2A:CG33829 (histone H2A): part of, TAS PMID:10801889; NAS PMID:2536150; IEA; ISS; 1 more
- His2B:CG33868 (histone H2B): part of, TAS PMID:10801889; NAS PMID:117830; IEA; IBA
- His4:CG33907 (histone H4): part of, IDA PMID:8690091; IEA; ISS
- His2A:CG31618 (histone H2A): part of, TAS PMID:10801889; NAS PMID:2536150; IEA; ISS; 1 more
- His2B:CG33874 (histone H2B): part of, TAS PMID:10801889; NAS PMID:117830; IEA; IBA
- His2B:CG33884 (histone H2B): part of, TAS PMID:10801889; NAS PMID:117830; IEA; IBA
- His4:CG33897 (histone H4): part of, IDA PMID:8690091; IEA; ISS
- His2B:CG33898 (histone H2B): part of, TAS PMID:10801889; NAS PMID:117830; IEA; IBA
- His2B:CG33886 (histone H2B): part of, TAS PMID:10801889; NAS PMID:117830; IEA; IBA
- His4:CG33883 (histone H4): part of, IDA PMID:8690091; IEA; ISS
- His4:CG33895 (histone H4): part of, IDA PMID:8690091; IEA; ISS
- His4:CG33909 (histone H4): part of, IDA PMID:8690091; IEA; ISS
- His4:CG33893 (histone H4): part of, IDA PMID:8690091; IEA; ISS
- His2A:CG33850 (histone H2A): part of, TAS PMID:10801889; NAS PMID:2536150; IEA; ISS; 1 more
- His2B:CG33902 (histone H2B): part of, TAS PMID:10801889; NAS PMID:117830; IEA; IBA
- His4:CG33875 (histone H4): part of, IDA PMID:8690091; IEA; ISS
- His2Av (Histone H2A variant): part of, IDA PMID:18408708; IEA; IBA
- His4:CG33889 (histone H4): part of, IDA PMID:8690091; IEA; ISS
- His2B:CG33906 (histone H2B): part of, TAS PMID:10801889; NAS PMID:117830; IEA; IBA
- His2A:CG33844 (histone H2A): part of, TAS PMID:10801889; NAS PMID:2536150; IEA; ISS; 1 more
- His2A:CG33835 (histone H2A): part of, TAS PMID:10801889; NAS PMID:2536150; IEA; ISS; 1 more
- His2A:CG33865 (histone H2A): part of, TAS PMID:10801889; NAS PMID:2536150; IEA; ISS; 1 more
- His4:CG33881 (histone H4): part of, IDA PMID:8690091; IEA; ISS
- His2B:CG33892 (histone H2B): part of, TAS PMID:10801889; NAS PMID:117830; IEA; IBA
- His4:CG33879 (histone H4): part of, IDA PMID:8690091; IEA; ISS
- His2B:CG33888 (histone H2B): part of, TAS PMID:10801889; NAS PMID:117830; IEA; IBA
- His4:CG33885 (histone H4): part of, IDA PMID:8690091; IEA; ISS
- His2A:CG33808 (histone H2A): part of, TAS PMID:10801889; NAS PMID:2536150; IEA; ISS; 1 more
- His2B:CG33880 (histone H2B): part of, TAS PMID:10801889; NAS PMID:117830; IEA; IBA
- His3.3A (Histone H3.3A): part of, IDA PMID:19781938; NAS PMID:7557364; IEA; IBA
- His4:CG33891 (histone H4): part of, IDA PMID:8690091; IEA; ISS
- His4:CG33877 (histone H4): part of, IDA PMID:8690091; IEA; ISS
- His2A:CG33826 (histone H2A): part of, TAS PMID:10801889; NAS PMID:2536150; IEA; ISS; 1 more
- D1 (D1 chromosomal protein): part of, IDA PMID:6277512; IDA PMID:6818540
- His2B:CG33896 (histone H2B): part of, TAS PMID:10801889; NAS PMID:117830; IEA; IBA
- His2B:CG33894 (histone H2B): part of, TAS PMID:10801889; NAS PMID:117830; IEA; IBA
- His2A:CG33862 (histone H2A): part of, TAS PMID:10801889; NAS PMID:2536150; IEA; ISS; 1 more
- His2A:CG33832 (histone H2A): part of, TAS PMID:10801889; NAS PMID:2536150; IEA; ISS; 1 more
- His2A:CG33838 (histone H2A): part of, TAS PMID:10801889; NAS PMID:2536150; IEA; ISS; 1 more
- His2B:CG33876 (histone H2B): part of, TAS PMID:10801889; NAS PMID:117830; IEA; IBA
- His2B:CG33882 (histone H2B): part of, TAS PMID:10801889; NAS PMID:117830; IEA; IBA
- His4:CG33905 (histone H4): part of, IDA PMID:8690091; IEA; ISS
- His2A:CG33820 (histone H2A): part of, TAS PMID:10801889; NAS PMID:2536150; IEA; ISS; 1 more
- His2A:CG33817 (histone H2A): part of, TAS PMID:10801889; NAS PMID:2536150; IEA; ISS; 1 more
- His2B:CG33900 (histone H2B): part of, TAS PMID:10801889; NAS PMID:117830; IEA; IBA
- His2B:CG33904 (histone H2B): part of, TAS PMID:10801889; NAS PMID:117830; IEA; IBA
- His3.3B (Histone H3.3B): part of, NAS PMID:1748304; IDA PMID:19781938; IEA; IBA
- His2B:CG33908 (histone H2B): part of, TAS PMID:10801889; NAS PMID:117830; IEA; IBA
- His4:CG33899 (histone H4): part of, IDA PMID:8690091; IEA; ISS
- His4:CG31611 (histone H4): part of, IDA PMID:8690091; IEA; ISS
- His2B:CG17949 (histone H2B): part of, TAS PMID:10801889; NAS PMID:117830; IEA; IBA
- His4:CG33903 (histone H4): part of, IDA PMID:8690091; IEA; ISS
- His2B:CG33890 (histone H2B): part of, TAS PMID:10801889; NAS PMID:117830; IEA; IBA
- His2B:CG33910 (histone H2B): part of, TAS PMID:10801889; NAS PMID:117830; IEA; IBA
- His4:CG33887 (histone H4): part of, IDA PMID:8690091; IEA; ISS
- His4r (Histone H4 replacement): part of, IDA PMID:8690091; IEA; ISS
- His4:CG33901 (histone H4): part of, IDA PMID:8690091; IEA; ISS
- His2B:CG33878 (histone H2B): part of, TAS PMID:10801889; NAS PMID:117830; IEA; IBA
- His2A:CG33847 (histone H2A): part of, TAS PMID:10801889; NAS PMID:2536150; IEA; ISS; 1 more
- His4:CG33869 (histone H4): part of, IDA PMID:8690091; IEA; ISS
- His2B:CG33872 (histone H2B): part of, TAS PMID:10801889; NAS PMID:117830; IEA; IBA
- His2A:CG33814 (histone H2A): part of, TAS PMID:10801889; NAS PMID:2536150; IEA; ISS; 1 more
- His4:CG33871 (histone H4): part of, IDA PMID:8690091; IEA; ISS
- His2B:CG33870 (histone H2B): part of, TAS PMID:10801889; NAS PMID:117830; IEA; IBA
- cid (centromere identifier): part of, IPI with FB:FBgn0001196, FB:FBgn0001198, FB:FBgn0001200 PMID:17676993; IEA
- His2A:CG33841 (histone H2A): part of, TAS PMID:10801889; NAS PMID:2536150; IEA; ISS; 1 more
- His4:CG33873 (histone H4): part of, IDA PMID:8690091; IEA; ISS

Genes annotated directly: part of, IEA (25):
- His1:CG33822 (histone H1)
- His1:CG33831 (histone H1)
- His1:CG33849 (histone H1)
- His1:CG33813 (histone H1)
- His1:CG33837 (histone H1)
- His1:CG33825 (histone H1)
- His1:CG33843 (histone H1)
- His1:CG31617 (histone H1)
- His1:CG33828 (histone H1)
- His1:CG33852 (histone H1)
- His1:CG33861 (histone H1)
- His1:CG33801 (histone H1)
- His1:CG33846 (histone H1)
- His1:CG33864 (histone H1)
- enok (enoki mushroom)
- His1:CG33804 (histone H1)
- His1:CG33840 (histone H1)
- His1:CG33810 (histone H1)
- His1:CG33816 (histone H1)
- His1:CG33819 (histone H1)
- His1:CG33834 (histone H1)
- BigH1 (Histone H1 variant BigH1)
- His1:CG33807 (histone H1)
- His1:CG33858 (histone H1)
- His1:CG33855 (histone H1)

Genes annotated directly: part of, IEA; ISS; IBA (26):
- His2A:CG33853 (histone H2A)
- His2A:CG33856 (histone H2A)
- His2A:CG33859 (histone H2A)
- His3:CG31613 (histone H3)
- His3:CG33803 (histone H3)
- His3:CG33806 (histone H3)
- His3:CG33809 (histone H3)
- His3:CG33812 (histone H3)
- His3:CG33815 (histone H3)
- His3:CG33818 (histone H3)
- His3:CG33821 (histone H3)
- His3:CG33824 (histone H3)
- His3:CG33827 (histone H3)
- His3:CG33830 (histone H3)
- His3:CG33833 (histone H3)
- His3:CG33836 (histone H3)
- His3:CG33839 (histone H3)
- His3:CG33842 (histone H3)
- His3:CG33845 (histone H3)
- His3:CG33848 (histone H3)
- His3:CG33851 (histone H3)
- His3:CG33854 (histone H3)
- His3:CG33857 (histone H3)
- His3:CG33860 (histone H3)
- His3:CG33863 (histone H3)
- His3:CG33866 (histone H3)

GO term: nucleosome
A complex comprised of DNA wound around a multisubunit core and associated proteins, which forms the primary packing unit of DNA into higher order structures.
Identifier: GO:0000786
Parent terms: is a protein-DNA complex; part of chromatin
Child terms with annotated genes: CENP-A containing nucleosome (1)
